Set: protein phosphorylation (GO:0006468)
Species: Caenorhabditis elegans
Database: WormEnrichr library GO Biological Process 2018
Set type: genes annotated to a Gene Ontology biological process

Genes (96):
aak-1, aak-2, age-1, B0218.5, C05C12.1, C09D4.3, C14A4.13, C28A5.6, C38C3.4, C49C8.1, cam-1, cdc-7, cdk-1, cdk-12, cdk-14, cdk-2, cdk-4, cdk-5, cdk-7, cdk-8, cdkl-1, daf-2, dyf-18, efk-1, egl-15,
F16B12.7, F22H10.1, F26A1.3, F26A1.4, F28C10.3, F33D11.7, F38E1.3, gck-3, gtf-2H3, H05L14.1, hpo-11, jkk-1, K04C1.5, K06H7.8, kin-1, kin-29, kin-3, kin-33, kin-34, kin-4, let-363, lit-1, lrk-1, M7.7, max-2,
mnk-1, mom-4, mps-1, nsy-1, par-1, par-4, pct-1, pdk-1, pink-1, pkn-1, pmk-1, prde-1, prk-1, prk-2, prpf-4, R04A9.7, R10D12.10, R13H9.6, sad-1, sgk-1, spe-55, src-1, svh-2, T09B4.7, T11F8.4,
T15B12.2, tag-344, ttbk-2.1, ttbk-2.2, txt-2, vps-15, vps-34, W03G9.5, W06F12.3, Y105C5A.24, Y39G8B.5, Y47G6A.13, Y65B4A.9, Y71F9AL.2, ZC373.3, ZC581.2, ZK507.1, ZK507.3, ZK666.8, zyg-1, zyg-8
